Organism: Homo sapiens
Source: miEAA, NPInter mature

microRNAs (28):
- hsa-miR-485-3p
- hsa-miR-326
- hsa-miR-4281
- hsa-miR-3162-5p
- hsa-miR-1207-3p
- hsa-miR-137-3p
- hsa-miR-577
- hsa-miR-339-3p
- hsa-miR-331-3p
- hsa-miR-769-3p
- hsa-miR-3133
- hsa-miR-4319
- hsa-miR-500b-5p
- hsa-miR-154-3p
- hsa-miR-597-5p
- hsa-miR-125a-3p
- hsa-miR-125b-1-3p
- hsa-miR-615-3p
- hsa-miR-512-3p
- hsa-miR-636
- hsa-miR-877-3p
- hsa-miR-423-3p
- hsa-miR-532-3p
- hsa-miR-892a
- hsa-miR-1183
- hsa-miR-3160-3p
- hsa-miR-502-3p
- hsa-miR-330-3p

microRNA set: NCLN
